Disease: autosomal dominant optic atrophy plus syndrome
Species: Homo sapiens
Database: GenCC gene-disease validity submissions
Identifier: MONDO:0014720

Genes (1):
- OPA1 (OPA1 mitochondrial dynamin like GTPase): supportive (autosomal dominant, Orphanet) PMID:18158317 PMID:22776096
